Organism: Homo sapiens
Source: Harmonizome dataset HMDB Metabolites of Enzymes
Set type: metabolite
Association: protein-metabolite associations by manual literature curation
Measurement: association by literature curation

Genes (34):
- APOA5 (apolipoprotein A5)
- PLB1 (phospholipase B1)
- CEL (carboxyl ester lipase)
- PNPLA4 (patatin like domain 4, phospholipase and triacylglycerol lipase)
- CES1 (carboxylesterase 1)
- CPT1A (carnitine palmitoyltransferase 1A)
- CD36 (CD36 molecule (CD36 blood group))
- PNLIPRP1 (pancreatic lipase related protein 1)
- P4HB (prolyl 4-hydroxylase subunit beta)
- APOA4 (apolipoprotein A4)
- PNLIPRP2 (pancreatic lipase related protein 2 (gene/pseudogene))
- APOB (apolipoprotein B)
- LIPA (lipase A, lysosomal acid type)
- SLC27A1 (solute carrier family 27 member 1)
- MOGAT2 (monoacylglycerol O-acyltransferase 2)
- DGAT2 (diacylglycerol O-acyltransferase 2)
- DGAT1 (diacylglycerol O-acyltransferase 1)
- APOC3 (apolipoprotein C3)
- CPT1B (carnitine palmitoyltransferase 1B)
- CPT2 (carnitine palmitoyltransferase 2)
- MTTP (microsomal triglyceride transfer protein)
- LIPC (lipase C, hepatic type)
- PNLIP (pancreatic lipase)
- MOGAT1 (monoacylglycerol O-acyltransferase 1)
- MGLL (monoglyceride lipase)
- LIPF (lipase F, gastric type)
- LPL (lipoprotein lipase)
- MOGAT3 (monoacylglycerol O-acyltransferase 3)
- APOE (apolipoprotein E)
- APOA1 (apolipoprotein A1)
- CETP (cholesteryl ester transfer protein)
- LIPE (lipase E, hormone sensitive type)
- LIPG (lipase G, endothelial type)
- PNPLA3 (patatin like domain 3, 1-acylglycerol-3-phosphate O-acyltransferase)

Gene set: TG(20:3n6/20:3n6/18:4(6Z,9Z,12Z,15Z))
Link: http://www.hmdb.ca/metabolites/HMDB53875
